Gene set: PMC1705513__F1
Species: Homo sapiens
Database: Harmonizome dataset PFOCR Pathway Figure Associations 2024
Description: Inflammatory pathway in psoriasis (Pathway Figure Optical Character Recognition, )
Study: PMC1705513
Link: https://pfocr.wikipathways.org/figures/PMC1705513__F1.html
Set type: pathway
Association: protein-pathway associations extracted from figures in published literature
Measurement: association by literature curation

Genes (19):
CCL20 TGFA NGF CCR6 CD34 CD83 CCL19 CDH1 CCL3 CCR7 CD69 CCR10 ICAM1 CCL27 CCL4 CCL21 CD2 VCAM1 IGF1
